Organism: Canis lupus familiaris
Source: Gene Ontology annotations
Aspect: biological process
Evidence codes: IEA electronic annotation

Genes annotated directly (1):
- GATA3 (GATA binding protein 3): involved in, IEA

GO term: negative regulation of mammary gland epithelial cell proliferation
Any process that stops, prevents or reduces the rate or extent of mammary gland epithelial cell proliferation.
Identifier: GO:0033600
Synonyms: down regulation of mammary gland epithelial cell proliferation; down-regulation of mammary gland epithelial cell proliferation; downregulation of mammary gland epithelial cell proliferation
Parent terms: is a regulation of mammary gland epithelial cell proliferation; is a negative regulation of epithelial cell proliferation; is a negative regulation of multicellular organismal process
Regulates: negatively regulates mammary gland epithelial cell proliferation
